# BRF2 (BRF2 general transcription factor IIIB subunit)

Organism: Homo sapiens
Source: ChEA3, ReMap ChIP-seq library
Content: genes near the strongest ChIP-seq peaks of the factor, merged over experiments

Putative targets (1446):
RNY4 RNY3 RNY1 GHET1 MT-TG MT-ND3 MT-TR MT-ND4L MT-CO3 MT-ND4 MT-ATP6 MT-ATP8 MT-TK MT-CO2 MT-TH MT-TD MT-TS1 MT-TS2 MT-TL2 MT-ND5 MT-CO1 MT-TY MT-TC MT-TN MT-TA
MT-TW MT-ND2 MT-TM MT-TQ MT-TI MT-ND1 MT-TL1 MT-ND6 MT-TE MT-CYB MT-RNR2 MT-TV MT-TT MT-TP MT-RNR1 MT-TF RNU6-8 RNU6-7 UBC MIR5188 RNU6-9 MED16 RNU6-1 SFTPA2 RNU6ATAC
RNU6-2 ERCC1 GSTA4 CCDC107 TMEM259 RNU6-927P CNN2 TRIM41 MIR4638 SIT1 R3HDM4 PPM1N TRIM7 FOSB PLLP NBPF1 CD72 KISS1R RN7SL22P TIMM29 LINC00324 YIPF2 H4C8 AURKB CA9
RPPH1 PARP2 DNAAF11 TRAF2 SHF AGBL5-AS1 ATP5MGL RNASE4 ANG ARHGEF39 SLCO2B1 ARID3A H2BC10 KCTD2 RTN2 H3C8 NDUFS7 RNU6-529P ABCA7 AFTPH HPS5 GTF2H1 VTRNA1-3 VTRNA1-2 RNU6-362P
RPAP1 SMARCA4 C7orf57 GNB1 OR4K1 MIR4479 WNK4 GSK3B VPS25 NCOA6 SKOR1 OR4K5 CYB5R3 C10orf143 GRIN3B PTGER1 RN7SL573P CACNA1F CCDC22 DOCK9-AS1 SACM1L LIMD1-AS1 GSTK1 USP4 BORCS6
UNKL PIH1D1 AGBL5 ALDH16A1 LINC01974 RNU6ATAC3P GOSR2 COLGALT1 OR2AT4 RNU12 SCARB1 SLC47A1 POLDIP3 NEURL1-AS1 COL6A2 RNU6-1274P SULT2B1 AGBL5-IT1 CCNB1IP1 NARF-AS1 NARF-IT1 DENND10 SUN3 RNU6-786P VMA22
IMP4 PTPN18 LINC01962 H3-3B UNK SLC35D4 MIR4738 VTRNA1-1 ERRFI1 ENTPD4 FGR RN7SL762P GRIN1 RNU6-657P ATP5PD FLT3LG LORICRIN EIF4B PKN1 PLAAT4 MIR6889 SNORD96A KLK6 KLK5 UQCC4
TINAGL1 SPCS3 RNU6-74P UTF1 ZNF692 ANO8 GTPBP3 KRT8 GAMT EDF1 CUZD1 POM121L2 FAM24B KRT18 SNORD95 PLAAT2 TYRO3 VASP SNORD126 TAS2R40 RAMP2-AS1 CROCC FAM53A LINC00659 CHRNA4
RNU1-4 CA6 S1PR4 NCLN KLK7 TMEM214 THADA FAM25A PSMB1 TBP RANGAP1 SUCLG1 PDCD2 MIR3648-1 CLDN11 WDR5 TAF1C MIR3621 PRNP AP5S1 MAVS SLC36A1 NINJ1 SLC17A7 PTX3
TMEM107 CALML6 IFRD1 LRRC8B RNU6-922P CHADL RAMP2 UBTD2 LRRC26 SNORA79B GPRC5A CD200R1L COA3 STAP2 MPND CNTD1 OST4 GLRX3 PIK3AP1 SH3TC2-DT RNA5SP197 SAYSD1 DAZAP1 SH3TC2 LINC02574
RNU6-857P STX16-NPEPL1 NPEPL1 MIR6724-1 STX16 MIR584 VENTX MRPL58 MIR6724-2 TMEM210 SNORD118 RN7SL397P DNAAF1 HSDL1 LINC01728 TOX2 LINC02478 PLEKHH2 ADAD2 RNU6-513P RACK1 CLNS1A ZMAT2 VAMP2 PER1
MIR6883 TMEM52 SRP14 SRP14-DT TPM2 AQP11 RNA5SP502 GGT5 FUS BET1 VTRNA2-1 LINC02278 RPL5 TRUB2 TRIP4 EIF2B1 GTF2H3 THUMPD3 SIKE1 PPP3CA TMCO2 RADX TOMM22 EIF2B3 MIR6811
RPS13 FKTN GNAI3 RN7SL2 RNU6-1055P GATC ZNF300 TAF13 HDAC4 KRR1 GANC MAP1LC3B ARRDC5 HEMK2 ZDHHC6 SRP54-AS1 BCKDHA TOR1A APTX RAB10 F11-AS1 RGS5 RNVU1-19 PCLAF R3HDM2
TRIAP1 NEK10 FASTKD4 MAT2A BIRC3 JPX CMSS1 FANCI TIPRL EXOSC5 SERPINE1 HYCC2 DPY30 ZBTB20-AS1 SEC22B ARK2N TBC1D32 NDP-AS1 PRMT5 RPAP2 LINC01056 RNA5SP41 DNAJA1 GOSR1 ST8SIA4
L3MBTL2 GLMN EMC4 H4C13 NOAZFP RPS12 PPP1R3C MIR431 RPS6 VTI1A CYP2C18 WDR35 CDKN1A XPNPEP3 UTP3 KIF20B LDLR SRSF2 BEX5 NDUFB3 MICU1 UQCC1 CYB5B H4C3 TMEM248
RNVU1-34 SOD1 SLC12A1 TMEM26-AS1 LIN7C OR52B2 SLC46A3 NUP153 PWP1 SRGAP3 EIF1 SNORD12C SEPTIN7 RNU11 ST13 POLG COPS8 PLAC4 SRSF7 ERP44 COQ4 CAVIN2 ZNF567-DT RPL15 ODR4
SAV1 RN7SL79P FOLR1 LINC02453 UBB GEMIN6 PSMB2 MAP1B BDNF-AS RNU4-1 RPL37 H4C2 UHRF1 EPB41L4A-AS1 POLG2 KPNB1 CANX ZFP36L1 RN7SL552P WDR74 RNU2-2 VPS26A OR1B1 HMGA2 ZNF839
SKIC8 RSL1D1 RUBCN FHL2 ZNFX1 CTXN2 NUP85 ID1 LUC7L2 HUS1B OR9Q2 HDHD2 ASH2L HM13 CCDC186 GHITM THG1L ESCO1 BTF3 DCAKD SPAG9 LAMTOR5 TPR TMEM87A MPC2
GLB1L MIR2110 VIM-AS1 BCAR3 ZNF567 OR13G1 STK16 MCOLN2 BORA STN1 SIRAL1 INVS SEC14L5 CEP85 SLC35F5 SETD9 CFAP418 OR4D6 COX11 PKNOX1 RNU5E-1 TSFM LRP3 BARX2 NUDT15
POLR1A GTF3C2 B4GAT1 MZT1 TERC SNORD59A MANBA ATP5F1B CDS1 COL1A2 PTCD3 STXBP4 SEPTIN7-DT SRP54 URB1-DT HIF1A ANKMY1 OTUD6A PGM2 SELENBP1 GPR148 MINPP1 EML5 PNP AXIN2
ZFAS1 TNFSF14 DAZAP2 KRTAP9-1 PHLDA3 ZNF790 MC3R IFNAR1 RNF24 OR10S1 URB1 LINC01182 LINC01628 DRG1 PPP6R3 SPNS1 DLAT CTR9 MIR636 FMC1-LUC7L2 OR2AE1 GNLY LINC02370 SNORA13 RIPPLY2
COX15 LINC00566 RPUSD4 SETD2 KHDC1 BMP2K ITPRID2 MIR760 SNORD101 RSPH1 MIR433 SGIP1 LMO7-AS1 CHST14 RNU6-1084P SPATA7 TLN2 MIR4744 NFKB2 ITGB2-AS1 HIF1A-AS1 TTC31 GLUD1 LINC01711 COMMD10
SCYL1 RNU4-40P SCOC-AS1 TMEM26 ZNF23 ZNF345 CALN1 ANKRD62 RNU1-132P RPL13A TEAD2 H3C11 RNU4-2 AP3B2 LINC00029 SLC37A1 LYG2 RNA5SP479 GSTM4 MIR1914 CNNM2 PCDHAC1 PANDAR CCDC142 RAB29
TEX9 FMC1 KIF9-AS1 RNU6-819P C2CD2 LINC01487 MAP1S CPSF4 RNU5E-4P PFAS VIM MFSD11 RNU6-761P REST ANP32E EFNB2 BTNL8 CFD KCTD17 MYO16 ERICD BCYRN1 DNAJC5B RETNLB KDM6B
SNORD12B SHLD2 IFIT1 MIR3193 ZNF16 FREM3 RNU7-183P DCAF6 ZC3H11D SNCAIP RNU6-573P HDAC2-AS2 IGLC2 DKKL1 MACROD1 HPR TRAPPC5 RNU1-52P RNA5SP148 SAR1A RNA5SP474 TXN2 MIR127 RLIG1 RXRG
GPX1 YEATS2 USP18 CAV1 SNORD14B BMPR2 RNU6-914P TMEM218 RBM44 SNORD12 PKD1L1 RFX7 PLA2G4E RNU6-66P PPL MAB21L2 MIR1285-1 MIR664B LINC02030 MIR3162 GUCA1C POLR3K TUBB4A SNORA36A IGLJ3
AGO2 CTC1 RIOK3 RN7SKP214 RNU2-17P ENGASE SNORD100 IFI6 RNF213 BGLAP SNORD72 MIR647 CYP17A1 RN7SKP167 ZNF197-AS1 RNA5SP461 CXorf38 NARF MIR3944 MIR4494 DMBT1 DNAI3 RNU6-1234P CYP17A1-AS1 LINC00343
LINC02149 APOC2 PLXNA2 HDHD3 SIN3A EPHA1-AS1 DMAC2 B3GNT8 ERICH4 ZNF395 HELZ CBY3 SNORA33 TMEM229B RNU6-183P SNRNP25 RNU6-907P RN7SL97P GALNT16 SBK2 LINC01082 LINC01435 IL36RN KIRREL3-AS1 KDF1
RAB43 LINC02881 PIANP LINC01479 POLRMT SNORD14A TKFC BRMS1 NEU2 RN7SL589P ANGPT2 PPARD SERTAD4BP GSAP VWA2 PLEKHH1 SLC14A2-AS1 FRRS1L EIF1B EIF1B-AS1 IGLJ2 CCDC187 TMEM145 H2BC9 RNU6ATAC7P
MIR193A MIR4725 MIR365B ABHD8 MAGEB2 LINC01841 MIR432 ADCYAP1 PACS2 LINC00529 NSG1 ZG16 SNORD32A RNU4-86P LEPROTL1 SNORA49 MIR136 ZNF713 FAM186B RNU6-732P EMID1 HCRTR1 PAMR1 IGLC3 MIR5707
SLC16A14 FICD INHBC EPHA1 LTF RTL1 RN7SL75P LINC02189 GP5 RNA5SP242 NKX6-2 MIR5196 IFNLR1 RNU6-952P KEAP1 PAQR6 RNU7-35P MIR4526 LINC02188 LMTK1 UTS2R RN7SL244P RNPEPL1 LRFN3 C2orf72
RNU4-47P PEX10 RNA5SP243 RNU6-949P RNU6-424P GAL H1-6 MIR3064 NDUFA13 DGUOK-AS1 SNORD33 SERPINA1 TSSK6 TUBA8 MRGBP PTGES LTK MIR4477A RNA5SP435 KCTD15 SRGAP3-AS1 LINC00929 PRCD RN7SKP80 RNU4-9P
SNORA56 ERAP1 ACAD9 NAGK RNU7-165P SNORD34 ECHS1 RN7SL543P PVALEF MIR6507 MIR5047 HMGN4 ASCL2 LINC01022 SNORD90 KAT14 COLEC12 SNORD35A PRAMEF12 TDRD1 SMIM19 KDM4C DDA1 LINC02317 INSL3
LINC02135 RNA5SP334 LINC00642 NAXD DNAJB7 PDLIM4 PET117 UTP4 YEATS4 DDX39A GRK1 MIR4280 LINC02122 IFIT3 CNNM3-DT LINC00494 SNORD37 H3C2 DCXR HPS3 EMILIN1 LHX5-AS1 MIR378F KRTAP4-1 CHST12
DNM2 MIR6881 CIMAP2 KIZ-AS1 RNA5SP262 NDUFB8 SAA1 SNORD21 H4C1 ACTRT3 OR2B11 LINC02054 H3C7 MMAA SPRY1 CYSLTR2 C8B LHX5 RN7SL748P GALNT11 MIR638 SLC20A2 ANKDD1A PLAUR TMEM130
TAF12-DT SBK3 RNU6-324P ERCC4 PIF1 RN7SL740P MIR3687-2 C2CD4C CYB5R4 RNU6-781P FAM240A COL6A6 TAF12 BOP1 STX8 FUT5 CFAP52 FBXW8 PAN2 TIAL1 SPOP H1-5 SNORA5B LCN15 IL23A
LINC01081 OR4K2 RNU5B-4P RGS3 HSF1 MCEMP1 EIF2AK4 MIR3648-2 SLC31A2 LINC01317 PKD1L2 FNBP1L UCK2 CLPTM1 CARD6 DEFB119 HIF1AN TFB1M RAB40C PIP4K2A MIR1275 CHTF8 APOC4 APOC4-APOC2 MALINC1
LINC01543 TMCO1 TAFA3 RN7SL173P DDB1 ASPDH RN7SKP258 DAPK3 NFKBIA LYZ IL38 G6PD CNGA3 RNU6-992P MAX MPZL1 H3C1 JCHAIN BMPR1A PAFAH1B3 RN7SL38P H2AC4 MIR337 C8orf33 SIGLEC6
DDB2 SNAPIN LINC01017 CELA1 BACE2-IT1 F2RL2 BCL2A1 SNORA5C RNU6-147P RBM4B CIB1 EGFLAM-AS4 PURA C4BPA RNU6-893P AP1M2 DUSP1 RBMXL3 GDPGP1 ZPLD1 UBE2Z THBS2 LMAN1 RNU6ATAC30P INPP4A
IGLC1 EPS8L2 ACOT12 TMIGD2 SHD FSD1 TUBA4B CCDC163 ARL2 LINC01503 BLK MMACHC RPS27A RNU6-27P MOXD1 OR8B8 ARL2-SNX15 PTPRN2 SNORA5A MPI DDX5 CEP95 MRFAP1 ARHGAP30 CNNM3
STK33 GATB TBC1D14 TMPRSS12 RNU6-917P RNU6-1336P ENTPD1-AS1 MIR3177 ECRG4 PVR TMTC1 TTC36 EP300-AS1 IGLJ4 GPS1 ATG12 LINC01165 PIP4P1 DKC1 SCHLAP1 EEF2 SLC44A2 PRR19 CCDC134 OXR1
CHLSN RNA5SP530 H2AC16 MAGI2-AS2 MIR598 CLHC1 FBXO31 MTA1 OR8K5 RNF150 KIAA1191 IL18BP PLCH2 TMEM158 MYNN RNU6-1206P ATAD3B MIR6766 PDZD7 SFXN3 KAZALD1 AP3S1 MIR4525 PLCB1 LINC01014
SEC61A1 TMEM80 ATP5MC1 SERHL LINC01018 RN7SL784P PROKR2 HTR1E COX6A1 PPIH PDCD1LG2 PLEK MIR8087 GRPEL1 RNU6-1018P RTP3 GZMH FOXP3 VSTM2A-OT1 RNU6-942P IL36B SARAF SNORA66 RNU7-103P GPR61
ATP5PO LINC00649 RNU6-810P BAZ2A MIR3681HG ZNF213-AS1 RN7SL519P MRPL53 PDIA4 ECSCR LINC01078 RN7SL3 MIR4660 PDCD7 IGLJ1 RFNG YJEFN3 MCPH1-AS1 TET3 LINC00265 RNA5SP97 SCAMP2 NMT1 RNU6-467P SEC14L6
LINC02074 ZBTB7C OCEL1 H1-1 RNU6-471P FGF22 EHD4-AS1 TAOK2 OLMALINC SIRT4 DNAJC18 TBX3 AGPAT5 RNA5SP20 MTRFR STX5 GPER1 CHRAC1 RCN3 PRMT9 LINC02063 RNU6-575P RNU6-944P RN7SL267P TSEN2
MIR3942 UBAP1L ANGEL1 BATF2 LINC01730 DUSP28 NEMF HSH2D JOSD2 EEF1A1 WASHC3 RNU6-522P LRRC74A E2F3 FFAR1 CBR1 CLEC19A ING2 RPS11 LINC01925 PAOX LAT RN7SKP128 TTC22 ZNF548
CARS1 DHRS12 CCDC200 OR5K2 TNKS2-DT TNKS2 ROPN1L EPOR RN7SL128P MAP3K10 GIPC1 ADGRG1 CAMK1 HMCES METTL1 GALK1 RNU7-71P ANKRD33B-AS1 AAAS METTL23 HP MIR3127 LINC02250 MIR99AHG JMJD6
ROPN1L-AS1 RN7SKP52 RNU6-651P LINC02159 EEF2K CELA3B RNU6-1219P RN7SL614P NR2F6 RBM23 ART1 MIR3143 LINC02168 CNR2 NXPH1 USP20 RNU6-743P LINC00906 PRMT5-AS1 RSRP1 NDUFA12 C1orf141 MROH8 RPN2 LZTS3
MIR185 H2AC12 IGIP GLT6D1 RNU6-189P ARF6 MANEAL ACO2 RNU6-178P TMEM50A AZIN1 HARS1 POLE2 RAC3 LEUTX SNORD35B PPM1J FUOM RNA5SP455 DSE AGMAT MIR3689F TSPYL4 RNU6-338P RIN1
DDIT4-AS1 NMUR1 PEG13 H2BC12 TMEM25 GINS4 LMF1-AS1 MIR3689E WDR45B QTRT1 TDRD7 PHF5A TBC1D23 LINC02069 SNORD22 RNF41 STK32B IGLJ5 SLC19A4P EEF1AKMT3 NABP2 BRF1 WDR18 ARL10 ZFAND3
DPP10-AS2 RNU6-647P HTR1B CBX6 SNRPD1 MIR3689D2 ITGB2 C9orf78 MIR6879 MIR3689B REEP5 LUCAT1 FAM167A RNU6-770P MOK TMPO GNG12 CNPY2 ZNRF4 FAM227A CBY1 AHDC1 ADGB BCO1 OXT
ZKSCAN5 NECTIN4 MIR493 MIR6763 LSM11 SHPK ZMPSTE24 SNORD30 FYTTD1 KRTAP4-2 MANBAL ARPC4 INO80E CTNS RERGL RN7SL293P RNU6-1146P HARS2 LINC02229 WNK2 RNU6-788P MIR3689D1 ADORA2B CTSL NMBR-AS1
LINC02430 MIR3689A MAMDC4 ABT1 TEX14 EPCAM PELO OXCT1-AS1 H4C7 RN7SL530P ITGA1 RBP4 LCN9 TRRAP MIR3689C LINC01732 IL20RA TADA3 IKBKG RNU1-108P TMPO-AS1 RNU6-204P YJU2 RNU6ATAC40P ARPC4-TTLL3
RNVU1-6 LINC02416 PVRIG TCEAL6 TRAF5 UCKL1-AS1 PPP1R15A CREB3L3 NMBR GSTM2 MYBL2 RAD51C MED19 GNG12-AS1 AWAT2 FAM91A1 OXCT1 TEX22 ZBTB7A AGPAT3 SNORD28 RNU6-337P LINC01719 IRF4 IREB2
LINC01348 SLC37A3 ART5 PACSIN2 FUT3 MYEF2 TULP2 LRP1-AS DDIT4 OR1S2 RNU6-520P TMX2 TMX2-CTNND1 HIRIP3 NQO1 LINC02058 SNTA1 TRIM55 AMDHD1 RNU6-171P NUP160 SNORD27 RETN WFS1 TMEM237
TMEM88 DOK5 LCN8 ADGRE5 MEG8 C11orf71 MRPS26 RAB19 DENND1B DPP10-AS3 TMEM143 RNU6-789P LINC02491 CCDC38 SNORD26 ARPC1A TMEM167B HSD3B7 TGOLN2 FAM133B ATP4B SYNGR4 EIF2B4 SNX17 SNRPN
LNCTAM34A CBFB ANKEF1 SETD1A CYP27B1 RN7SKP145 PARAL1 IQCJ SNORD25 MIR1271 POMGNT2 TXNDC15 ODC1 RBM7 PGBD2 ZNF384 TRPV4 RNA5SP373 ZNF584 LINC01358 MIR4497 OR5A1 LINC01451 LINC02553 APEX1
RNU6-129P RNY4P19 SFN MIR150 SNHG1 OSGEP LINC01936 FBXO34 RNU6-960P SSR3 TSPYL1 LINC01524 OR8J3 LINC02106 MIR202 MIR4686 OR1Q1 GML SLC3A2 RN7SKP10 KCNMB2
